Gene set: tooth resorption
Species: Homo sapiens
Database: Harmonizome dataset DISEASES Text-mining Gene-Disease Association Evidence Scores
Set type: disease
Association: gene-disease associations from automated text-mining of biomedical literature
Measurement: association by text-mining

Genes (92):
- ACP3 (acid phosphatase 3)
- TNFRSF11B (TNF receptor superfamily member 11b)
- HEBP1 (heme binding protein 1)
- BMP2 (bone morphogenetic protein 2)
- TNFSF11 (TNF superfamily member 11)
- CTNNBIP1 (catenin beta interacting protein 1)
- CTSK (cathepsin K)
- GDF5 (growth differentiation factor 5)
- CEMP1 (cementum protein 1)
- AMELX (amelogenin X-linked)
- TNFRSF11A (TNF receptor superfamily member 11a)
- CALCA (calcitonin related polypeptide alpha)
- AMELY (amelogenin Y-linked)
- SH3BP2 (SH3 domain binding protein 2)
- PARP8 (poly(ADP-ribose) polymerase family member 8)
- PARP6 (poly(ADP-ribose) polymerase family member 6)
- GDF7 (growth differentiation factor 7)
- SPP1 (secreted phosphoprotein 1)
- IBSP (integrin binding sialoprotein)
- ANKRD54 (ankyrin repeat domain 54)
- DSPP (dentin sialophosphoprotein)
- SMARCA4 (SWI/SNF related BAF chromatin remodeling complex subunit ATPase 4)
- SMARCA2 (SWI/SNF related BAF chromatin remodeling complex subunit ATPase 2)
- FGF2 (fibroblast growth factor 2)
- ALPG (alkaline phosphatase, germ cell)
- ALPP (alkaline phosphatase, placental)
- ALPL (alkaline phosphatase, biomineralization associated)
- IL1A (interleukin 1 alpha)
- CROT (carnitine O-octanoyltransferase)
- CALCR (calcitonin receptor)
- NOTCH1 (notch receptor 1)
- MUL1 (mitochondrial E3 ubiquitin protein ligase 1)
- FAM20A (FAM20A golgi associated secretory pathway pseudokinase)
- TUFT1 (tuftelin 1)
- IL1B (interleukin 1 beta)
- P2RX7 (purinergic receptor P2X 7)
- SRL (sarcalumenin)
- DNPH1 (2'-deoxynucleoside 5'-phosphate N-hydrolase 1)
- GREM2 (gremlin 2, DAN family BMP antagonist)
- HMX2 (H6 family homeobox 2)
- HSPB7 (heat shock protein family B (small) member 7)
- SPARC (secreted protein acidic and cysteine rich)
- NCOA1 (nuclear receptor coactivator 1)
- AMBN (ameloblastin)
- RUNX2 (RUNX family transcription factor 2)
- TMEM245 (transmembrane protein 245)
- OSTM1 (osteoclastogenesis associated transmembrane protein 1)
- ATP6V0A1 (ATPase H+ transporting V0 subunit a1)
- TAC1 (tachykinin precursor 1)
- CTSS (cathepsin S)
- BGN (biglycan)
- MYBPC1 (myosin binding protein C1)
- MGP (matrix Gla protein)
- MMP9 (matrix metallopeptidase 9)
- IL1RN (interleukin 1 receptor antagonist)
- MCM8 (minichromosome maintenance 8 homologous recombination repair factor)
- SOST (sclerostin)
- MCAM (melanoma cell adhesion molecule)
- CLCN7 (Cl-/H+ antiporter 7)
- PGRMC1 (progesterone receptor membrane component 1)
- CSF1R (colony stimulating factor 1 receptor)
- PTH (parathyroid hormone)
- TNKS (tankyrase)
- OSCAR (osteoclast associated Ig-like receptor)
- ATP6V0A2 (ATPase H+ transporting V0 subunit a2)
- CLDN11 (claudin 11)
- DCN (decorin)
- SIL1 (SIL1 nucleotide exchange factor)
- ARHGEF12 (Rho guanine nucleotide exchange factor 12)
- BMP4 (bone morphogenetic protein 4)
- FMOD (fibromodulin)
- VDR (vitamin D receptor)
- FN1 (fibronectin 1)
- TMEM54 (transmembrane protein 54)
- ITGAV (integrin subunit alpha V)
- PTHLH (parathyroid hormone like hormone)
- ASPN (asporin)
- DSC3 (desmocollin 3)
- SRR (serine racemase)
- GNB1 (G protein subunit beta 1)
- PTGS2 (prostaglandin-endoperoxide synthase 2)
- FOLH1 (folate hydrolase 1)
- KRT8 (keratin 8)
- TCF4 (transcription factor 4)
- MSX2 (msh homeobox 2)
- CLCN5 (Cl-/H+ antiporter 5)
- TNF (tumor necrosis factor)
- PCNA (proliferating cell nuclear antigen)
- FDPS (farnesyl diphosphate synthase)
- BMP6 (bone morphogenetic protein 6)
- IGFBP5 (insulin like growth factor binding protein 5)
- PDGFB (platelet derived growth factor subunit B)
